Gene list: T62-Spleen Female 1W
Species: Rattus norvegicus
Database: Enrichr library MoTrPAC 2023
Set type: genes responding to endurance training in rat tissues
Resource: https://motrpac-data.org/

Up-regulated or higher (12):
- AABR07039446.1
- Adamtsl2 (ADAMTS-like 2)
- Fabp5 (fatty acid binding protein 5)
- Fam131a (family with sequence similarity 131, member A)
- Hagh (hydroxyacyl glutathione hydrolase)
- Map3k6 (mitogen-activated protein kinase kinase kinase 6)
- Mboat7 (membrane bound acylglycerophosphatidylinositol O-acyltransferase MBOAT7)
- Pidd1 (p53-induced death domain protein 1)
- RF00001
- Tnf (tumor necrosis factor)
- Wdr62 (WD repeat domain 62)
- Zbtb33 (zinc finger and BTB domain containing 33)
